Gene set: Josephin domain DUBs
Species: Homo sapiens
Database: Harmonizome dataset Reactome Pathways 2024
Link: https://reactome.org/PathwayBrowser/#/R-HSA-5689877
Set type: pathway
Association: protein-pathway associations from curated pathways
Measurement: association by literature curation

Genes (12):
ATXN3, ATXN3L, JOSD1, JOSD2, PRKN, RAD23A, RAD23B, RPS27A, UBA52, UBB, UBC, VCP
